Set: female somatic sex determination (GO:0019101)
Species: Drosophila melanogaster
Database: FlyEnrichr library GO Biological Process GeneRIF Predicted zscore
Set type: genes predicted for the term from their co-expression with genes already linked to it

Genes (26):
Asx, Axn, Btk, cic, cno, Dg, enok, flfl, fru, Gr22e, Gr5a, InR, lgs, Nup214, Nup98-96, pasha, pyd, spen, srp, Srrm1, Tao, tay, Trl, Vav, vn,
Wnt4
